# abnormal chromosome morphology during cellular response to acetaldehyde

Organism: Schizosaccharomyces pombe
Source: PomBase single-locus phenotype annotations

A physical cellular phenotype observed in the vegetative growth phase of the life cycle in which the size, shape, or structure of one or more chromosomes is abnormal during a cellular response to acetaldehyde.

Genes whose perturbation gives this phenotype (1):
- swi1 (replication fork protection complex subunit Swi1): swi1delta (deletion, gel electrophoresis) PMID:27687866

Identifier: FYPO:0005778
Synonyms: abnormal chromosome morphology during cellular response to acetaldehyde during vegetative growth
Parent terms: is a abnormal chromosome morphology during vegetative growth
